# cell killing

Organism: Macaca mulatta
Source: Gene Ontology annotations
Aspect: biological process
Evidence codes: IEA electronic annotation

Any process in an organism that results in the killing of its own cells or those of another organism, including in some cases the death of the other organism. Killing here refers to the induction of death in one cell by another cell, not cell-autonomous death due to internal or other environmental conditions.

Genes annotated directly (1):
- C9 (complement C9): involved in, IEA

Further genes annotated to more specific terms (75):
- A0A1D5QG97
- A0A5F7Z919
- A0A5F8A603
- ARG1 (arginase 1)
- AZU1 (azurocidin 1)
- C6 (complement C6)
- C7 (complement C7)
- C8A (complement C8 alpha chain)
- C8B (complement C8 beta chain)
- C8G (complement C8 gamma chain)
- CCL13 (C-C motif chemokine ligand 13)
- CD2 (CD2 molecule)
- CD226 (CD226 molecule)
- CEBPG (CCAAT enhancer binding protein gamma)
- CORO1A (coronin 1A)
- CST11 (cystatin 11)
- CTSC (cathepsin C)
- CTSH (cathepsin H)
- DAO (D-amino acid oxidase)
- DEFB115 (defensin beta 115)
- DEFB118 (defensin beta 118)
- DEFB121 (defensin beta 121)
- DEFB122 (beta defensin 122)
- DEFB123 (defensin beta 123)
- DEFB128 (defensin beta 128)
- DEFB132 (defensin beta 132)
- DEFB135 (defensin beta 135)
- ELANE (elastase, neutrophil expressed)
- EMP2 (epithelial membrane protein 2)
- F2 (coagulation factor II, thrombin)
- F7EN98
- FCGR1A (Fc gamma receptor Ia)
- FCGR2A (Fc gamma receptor IIa)
- FCGR3 (Fc gamma receptor III)
- GNLY (granulysin)
- GRB2 (growth factor receptor bound protein 2)
- GZMB (granzyme B)
- H2BC11 (H2B clustered histone 11)
- H9H333
- HCST (hematopoietic cell signal transducer)
- KIF5B (kinesin family member 5B)
- KLRK1 (killer cell lectin like receptor K1)
- LOC106998081 (UL-16 binding protein 5)
- LOC694076 (UL16-binding protein 6)
- LOC694135 (UL16-binding protein 3)
- LOC694341 (UL16-binding protein 1)
- LOC694466 (UL16-binding protein 2)
- LOC694600 (UL16-binding protein 2)
- LOC714190 (poliovirus receptor homolog)
- LTF (lactotransferrin)
- LYST (lysosomal trafficking regulator)
- LYZ (lysozyme)
- MPO (myeloperoxidase)
- MUC7 (mucin 7, secreted)
- NECTIN2 (nectin cell adhesion molecule 2)
- NKG7 (natural killer cell granule protein 7)
- NXPE3 (neurexophilin and PC-esterase domain family member 3)
- PCYOX1L (prenylcysteine oxidase 1 like)
- PGLYRP1 (peptidoglycan recognition protein 1)
- PGLYRP3 (peptidoglycan recognition protein 3)
- PGLYRP4 (peptidoglycan recognition protein 4)
- PIK3CB (phosphatidylinositol-4,5-bisphosphate 3-kinase catalytic subunit beta)
- PIK3R1 (phosphoinositide-3-kinase regulatory subunit 1)
- PLEKHM2 (pleckstrin homology and RUN domain containing M2)
- PRF1 (perforin 1)
- PVR (PVR cell adhesion molecule)
- RNASE7 (ribonuclease A family member 7)
- S100A12 (S100 calcium binding protein A12)
- SNAP23 (synaptosome associated protein 23)
- STX11 (syntaxin 11)
- STXBP2 (syntaxin binding protein 2)
- TREM1 (triggering receptor expressed on myeloid cells 1)
- VAMP7 (vesicle associated membrane protein 7)
- VAMP8 (vesicle associated membrane protein 8)
- VAV1 (vav guanine nucleotide exchange factor 1)

Identifier: GO:0001906
Parent terms: is a cellular process
Child terms with annotated genes: leukocyte mediated cytotoxicity (47); killing of cells of another organism (37)
